# condensed chromosome (GO:0000793)

Organism: Drosophila melanogaster
Source: FlyEnrichr library GO Cellular Component 2018
Set type: genes annotated to a Gene Ontology cellular component

Genes (26):
- SA2 (Stromalin 2)
- SMC2 (Structural maintenance of chromosomes 2)
- Dsor1 (Downstream of raf1)
- CG6664 (uncharacterized protein)
- ord (orientation disruptor)
- Su(var)205 (Suppressor of variegation 205)
- glu (gluon)
- Mat89Ba (Maternal transcript 89Ba)
- Cap-D3 (Chromosome associated protein D3)
- Fancd2 (Fancd2)
- Rcc1 (Regulator of chromosome condensation 1)
- Su(var)2-HP2 (Su(var)2-HP2)
- lolal (lola like)
- Sumo (Small ubiquitin like modifier)
- barr (barren)
- rad50 (rad50)
- ms(3)K81 (male sterile (3) K81)
- spn-A (spindle A)
- Top2 (Topoisomerase 2)
- Cdc27 (Cell division cycle 27)
- Cp190 (Centrosomal protein 190kD)
- Incenp (Inner centromere protein)
- Cap-D2 (CAP-D2 condensin subunit)
- mod(mdg4) (modifier of mdg4)
- Cap-G (Chromosome associated protein G)
- sls (sallimus)
